STAT5A (signal transducer and activator of transcription 5A)
Homo sapiens, ChEA3 tissue library, skin

Content: genes co-expressed with the factor in samples of this tissue

Co-expressed genes (300):
HLA-E, PTPRJ, IL16, IRF4, GAS7, AC013264.1, ACP5, TAMALIN, RNF213, FERMT3, MBP, ITGB2, CD74, ARRB1, DOCK2, H6PD, DOCK8, BATF, FCGRT, ARHGAP45, FARP2, CYBB, LAPTM5, MAN2B1, ABR,
WDR81, PLXNC1, NCKAP1L, IL10RA, HERC1, HLA-DPB1, MLANA, PLCB2, ZZEF1, CBX7, ARHGAP30, STAT5B, HLA-F, HLA-DPA1, IQSEC1, ITGAM, CSF1R, RASSF2, RAPGEF1, PIK3R5, ASAH1, CST3, SASH3, NRROS, ARHGAP31,
SIGLEC1, CD48, SYNE3, STK10, CD53, FGD3, PBXIP1, CTSF, BCL2, GRAMD4, TAP1, ESYT2, FAM53B, HLA-DMB, APOL6, RRAGD, MITF, DNM1P47, CYP27A1, GPRIN3, LYST, FMNL3, NLRC5, WIPF1, FGR,
LIMD2, SLCO2B1, PARP10, LIMD1, LZTS1, PTPRC, TSPOAP1, ZNF704, ALOX5, SAMHD1, TNFRSF14, STAB1, TFEC, DMXL1, LDLRAD4, HLA-A, CMKLR1, ZEB2, STRADA, PARVG, PSAP, NBPF19, SLC24A5, A2M, TTYH2,
PAG1, ZFYVE26, TBC1D2B, TLR1, CTSS, CD2, IGSF11, MYO5A, PIK3CG, HLA-DRA, TOMM20P2, PTPRCAP, TRIB2, ARHGAP4, QPCT, LCP1, TYR, TBC1D10C, CBX3P7, CD4, SPI1, MYO15B, ITPKB, HTT, MAP3K3,
CORO1A, CTSZ, PLP1, NFATC2, CD80, CLCN7, ARHGEF6, BACE2, FMNL1, GPNMB, AKAP13, ZNF106, KIF13B, ENTPD1, MTND3P25, ERAP1, PLEKHO2, ARHGEF11, DISC1, GIMAP5, TRAJ28, HCK, CD3D, ATM, NAPSB,
ST3GAL5, CYBA, MPEG1, TPCN2, TRAJ17, KAT2B, SFMBT2, BTK, ATP2A3, ACCSL, IKZF1, SLC23A2, PRKCH, ANTXRLP1, ABCD2, ZBED1, SERPINF1, PTPRM, AKNA, RP4-657E11.10, TRAJ31, P2RY10, RBL2, CYTIP, CLEC10A,
UTRN, FNBP1, CRYL1, CYTH4, ADCY7, FPR3, ACSS1, CD3E, C1QC, SOCS5P3, TNS1, ITGAL, NCF4, CPQ, GBP2, LRRK2, C1QB, FCGR2B, ITPR1, CELF2, PLXND1, TRAJ20, SORT1, EDNRB, RALGDS,
ANK2, JAML, WDFY4, BIRC3, TNFRSF4, TRAJ25, DAAM2, HK3, GPR143, TRAJ8, MYO1G, HLA-DOA, NSG1, ROPN1B, SMG1P3, RP11-586D5.3, PPP1R16B, ANKRD44, THEMIS2, BMF, COX6CP17, EVL, SNX20, C3AR1, GYPC,
HSPA12A, BCAN, GPM6B, JADE2, TIFAB, TMEM63A, TRAJ29, F13A1, CD5, RNF144A, FGL2, TRAJ14, TAGAP, RP11-1094M14.8, SPTAN1, ARHGEF10L, PNRC1, ATP6V1B2, GVINP1, TRAJ13, FCGR2C, AQP1, STAT1, DIPK1C, PLEK,
MAP3K11, ANKRD30BL, AHR, SLAMF1, P2RY12, CD84, SLAMF8, TYRP1, CIITA, APOL3, IP6K1, HMGB3P20, PDSS1P1, FUT7, TRAJ19, TRAJ21, LSAMP, E2F3P1, IKBKB, CHRM1, CXorf65, PAX3, BLTP1, CAPN3, P2RX7,
AMDHD2, GAK, CPVL, CABLES1, TRAJ27, SGCD, PIK3CD, PIK3IP1, RIMBP3, MPND, MRC1, UBASH3A, TRAJ4, FMN1, GIMAP6, HLA-B, CD163, SNX1, TRAJ38, DPP7, TRAJ33, PMEL, TRAJ7, ZNF831, ABHD17A
